Organism: Homo sapiens
Source: miEAA, NPInter mature

microRNAs (16):
- hsa-miR-16-1-3p
- hsa-miR-103a-2-5p
- hsa-miR-491-3p
- hsa-miR-503-3p
- hsa-miR-346
- hsa-miR-532-3p
- hsa-miR-129-5p
- hsa-miR-424-5p
- hsa-miR-760
- hsa-miR-338-3p
- hsa-miR-497-3p
- hsa-miR-665
- hsa-miR-613
- hsa-miR-195-3p
- hsa-miR-129-2-3p
- hsa-miR-15b-5p

microRNA set: GUK1
